STAT5A (signal transducer and activator of transcription 5A)
Homo sapiens, ChEA3 tissue library, innate immunity

Content: genes co-expressed with the factor in samples of this tissue

Co-expressed genes (300):
TRIP10, PTGIR, ACOX3, TRAF1, SOCS1, TRADD, ARID5A, N4BP2L1, CD40, NECTIN2, PML, HLX, GPR132, APOL2, BCL2L1, NFKB2, SLC25A28, APOL1, FPGS, EHD1, STX5, PARP12, TMPRSS13, NOD1, BCL3,
RHCG, TSPAN33, CYP7B1, ZBTB42, SLAMF1, SHFL, ISG20, OGFR, ANKLE2, TICAM1, SLCO3A1, LITAF, TNIP1, RELA, ABTB2, ADA, CD274, LRRC32, ICAM1, MAPK11, RELB, DHX58, IL4R, LIMS2, TMEM63B,
CCDC9, CCDC71L, IL15, ITPKC, NEURL3, CHST7, EPOP, TDRD7, RIPK1, FBXL8, SBNO2, BATF3, ZNRF1, TNFSF9, TNFAIP8, STAT4, SLAMF7, BATF, BCL2A1, STRIP2, IL15RA, CFLAR, PRR5, CTNNBL1, LACTB,
RNF19B, RNF31, PHF11, HES4, RND1, KLF5, CDKN1A, ADIRF, NANS, CFAP99, WDR86, FFAR3, SCN1B, CHMP4B, ETV3L, IL10, DYRK3, IL1RN, PVR, TNFAIP2, GMEB2, UBE2Z, SPSB1, CYRIA, PTX3,
DEPP1, TJP2, DNAAF1, IL27, BAG1, ADPRS, ELL, SSTR2, PGM5, GADD45B, NAPA, ISG15, MAMLD1, CDC42EP2, FAM186B, HAPLN3, TMEM217, CASP7, RTP4, MUC1, IL7, ANGPTL4, BLVRA, DNAJB6, ETV7,
CTD-3088G3.8, SPHK1, ADORA2A, PARP10, MOB2, ACOT9, ZGPAT, SOCS3, GBP2, SDC4, TNIP2, SMIM3, PPP3CC, BATF2, TRIM25, MOV10, CDK9, CDCA4, THAP3, CAPSL, PTPN1, SOCS2, ANTXR2, NIPAL4, PIM3,
SPTBN5, PERM1, PRPF3, ITIH4, GGN, MRPS24, SQOR, TRIM26, LRRFIP2, GCKR, RAD9A, CYP21A2, DUSP2, DUSP22, SLC41A2, IFI35, HELZ2, MFHAS1, SNN, GPR42, GPAT4, TNIP3, SERPINB1, PANX1, GRAMD1A,
SPATA31E1, DYNLT1, SOD2, IL1R1, ARL8B, BIRC2, RP11-574K11.31, TRMT44, YJU2, HPN, NOCT, MICALL1, PDGFRL, GNRH2, C2orf76, TENT2, MAD2L2, ARHGAP10, CGAS, MMAA, RDH14, ZNFX1, OASL, LDAF1, RFTN1,
SELENOO, CCL5, VPS9D1, PLGRKT, ARAP2, PTGES3P1, CEBPD, CCM2, SPINDOC, TXN, ZNF277, RASL11A, KMO, NFKBIE, BLACE, PNRC1, SLC2A6, LAMB3, IER5, CASZ1, RIGI, NFKBIB, RP11-234B24.6, IFI44, DNPEP,
RILP, HLA-F, ADAD2, TRAF3IP2, HERC6, RBM22, TSLP, MAD2L1BP, ANO7L1, AANAT, KRTCAP3, KLF9, CR1L, GTF2B, INAFM1, CCL4, RP11-726G1.1, G0S2, GADD45G, RBCK1, MCOLN2, LRSAM1, CDYL2, CCL3, TMEM54,
ATP10A, DTX2, KISS1R, TMCC2, RP11-465B22.3, METTL1, CLCF1, LY6K, SMG9, LRG1, RUNX3, ACOD1, ELK1, OSER1, OSR2, GCGR, SLCO5A1, PLEKHN1, EZH2, TNFAIP3, CREB3, ELOVL7, RP11-705C15.2, MARCHF9, OXTR,
HIVEP2, LCN6, NMRK1, PPP1R15B, SETP9, SHF, GFPT2, WI2-1896O14.1, ETV3, C11orf96, WBP4, MEFV, ACTN2, FSD1L, NFKBIA, ZBTB17, MB21D2, MGAT2, RIPOR3, SMCO4, RP11-397E7.4, RBM17, R3HDM4, CCRL2, CD83
